serine-type endopeptidase activity
Gallus gallus, Gene Ontology annotations

Catalysis of the hydrolysis of internal, alpha-peptide bonds in a polypeptide chain by a catalytic mechanism that involves a catalytic triad consisting of a serine nucleophile that is activated by a proton relay involving an acidic residue (e.g. aspartate or glutamate) and a basic residue (usually histidine).

Identifier: GO:0004252
Parent terms: is a endopeptidase activity; is a serine-type peptidase activity
Aspect: molecular function
Evidence codes: IBA biological aspect of ancestor; IEA electronic annotation; TAS traceable author statement

Genes annotated directly (3):
- F7 (coagulation factor VII): contributes to, IEA | enables, IEA; IBA
- CFI (complement factor I): enables, TAS; IEA
- F3 (coagulation factor III, tissue factor): contributes to, IEA

Genes annotated directly: enables, IEA; IBA (66):
- PLAU (plasminogen activator, urokinase)
- HTRA2 (HtrA serine peptidase 2)
- TYSND1 (trypsin domain containing 1)
- TMPRSS7 (transmembrane serine protease 7)
- PLAT (plasminogen activator, tissue type)
- A0A8V0ZU57
- F2 (coagulation factor II, thrombin)
- LOC107051160 (kallikrein-14-like)
- HTRA1 (HtrA serine peptidase 1)
- TMPRSS4 (transmembrane serine protease 4)
- A0A8V0Z537
- CTSG (cathepsin G)
- LOC121107389 (trypsin II-P29-like)
- CELA2A (chymotrypsin like elastase family member 2A)
- PCSK7 (proprotein convertase subtilisin/kexin type 7)
- PROZ (protein Z, vitamin K dependent plasma glycoprotein)
- A0A8V0ZXT9
- LOC107054567 (trypsin II-P29)
- Q90628
- PARL (presenilin associated rhomboid like)
- LOC768817 (trypsin I-P1-like)
- PCSK9 (proprotein convertase subtilisin/kexin type 9)
- CELA3B (chymotrypsin like elastase family member 3B)
- CELA1 (chymotrypsin like elastase family member 1)
- A0A8V0ZTX9
- GZMM (granzyme M)
- CTRC (chymotrypsin C)
- CTRL (chymotrypsin like)
- PCSK5 (proprotein convertase subtilisin/kexin type 5)
- PRSS55 (protease, serine 55)
- PRSS2 (protease, serine 1)
- PCSK2 (proprotein convertase subtilisin/kexin type 2)
- F12 (coagulation factor XII)
- KLK7 (kallikrein-related peptidase 7)
- MASP2 (mannan binding lectin serine peptidase 2)
- F9 (coagulation factor IX)
- LOC101750376 (kallikrein-15-like)
- F10 (coagulation factor X)
- A0A8V0ZWW0
- PCSK6 (proprotein convertase subtilisin/kexin type 6)
- APEHL (acylaminoacyl-peptide hydrolase like)
- FURIN (furin, paired basic amino acid cleaving enzyme)
- MASP1 (mannan binding lectin serine peptidase 1)
- LOC424748 (coagulation factor IX-like)
- HTRA3 (HtrA serine peptidase 3)
- LOC121106428 (chymotrypsinogen A-like)
- TMPRSS5 (transmembrane serine protease 5)
- OVCH2 (ovochymase 2)
- PRSS3 (protease, serine, 3)
- PROC (protein C, inactivator of coagulation factors Va and VIIIa)
- RHBDL1 (rhomboid like 1)
- LOC100858579 (granzyme G-like)
- GZMA (granzyme A)
- C1R (complement C1r)
- PRSS57 (protease, serine 57)
- LOC107049069 (trypsin I-P38-like)
- HABP2 (hyaluronan binding protein 2)
- RHBDD1 (rhomboid domain containing 1)
- CFD (complement factor D)
- LOC121106429 (trypsin II-P29-like)
- ACRL (acrosin-like)
- GZMK (granzyme K)
- PCSK1 (proprotein convertase subtilisin/kexin type 1)
- C1S (complement C1s)
- LOC418421 (suppressor of tumorigenicity 14 protein homolog)
- MBTPS1 (membrane bound transcription factor peptidase, site 1)

Genes annotated directly: enables, IEA (45):
- TMPRSS12 (transmembrane serine protease 12)
- ST14 (suppression of tumorigenicity 14)
- TMPRSS6 (transmembrane serine protease 6)
- PRSS12 (serine protease 12)
- PREP (prolyl endopeptidase)
- LOC121108149 (polyserase-2-like)
- PAMR1 (peptidase domain containing associated with muscle regeneration 1)
- CORIN (corin, serine peptidase)
- PLG (plasminogen)
- C2 (complement C2)
- A0A8V0ZYE0
- TMPRSS11D (transmembrane protease, serine 11D)
- TMPRSS11F (transmembrane protease, serine 11E)
- LOC101748744 (serine protease 23-like)
- FAP (fibroblast activation protein alpha)
- PRSS35 (protease, serine 35)
- SEC11C (SEC11 homolog C, signal peptidase complex subunit)
- PRSS23 (protease, serine 23)
- IMMP2L (inner mitochondrial membrane peptidase subunit 2)
- TMPRSS2 (transmembrane serine protease 2)
- CTSH (cathepsin H)
- TMPRSS15 (transmembrane serine protease 15)
- RHBDF1 (rhomboid 5 homolog 1)
- LONP1 (lon peptidase 1, mitochondrial)
- DPP4 (dipeptidyl peptidase 4)
- CTSC (cathepsin C)
- LOC428593 (plasminogen-like)
- A0A8V0Y7Y2
- ACR (acrosin)
- A0A8V1API4
- RHBDL3 (rhomboid like 3)
- NTL (neurotrypsin-like)
- LONP2 (lon peptidase 2, peroxisomal)
- TMPRSS3 (transmembrane serine protease 3)
- TPP1 (tripeptidyl peptidase 1)
- TPP2 (tripeptidyl peptidase 2)
- A0A8V0XF68
- KLKB1 (kallikrein B1)
- SEC11A (SEC11 homolog A, signal peptidase complex subunit)
- APEH (acylaminoacyl-peptide hydrolase)
- TMPRSS9 (transmembrane serine protease 9)
- PREPL (prolyl endopeptidase-like)
- IMMP1L (inner mitochondrial membrane peptidase subunit 1)
- LOC121108718 (serine protease 27-like)
- TMPRSS13 (transmembrane serine protease 13)

Genes annotated directly: enables, IBA (4):
- CSMD3 (CUB and Sushi multiple domains 3)
- PRRG3 (proline rich and Gla domain 3)
- PRRG4 (proline rich and Gla domain 4)
- UBAC2 (UBA domain containing 2)

Shown not to apply (1):
- RHBDF2 (rhomboid 5 homolog 2): enables, IBA
